# ZNF682 (zinc finger protein 682)

Organism: Homo sapiens
Source: ChEA3 tissue library, brain
Content: genes co-expressed with the factor in samples of this tissue

Co-expressed genes (300):
KIF15, RPL7L1P11, RPL12P30, POLA1, AC011753.6, RANBP6, RP11-331F4.1, RPL7P12, TMEM131L, HNRNPA3P7, RP11-175P19.2, PA2G4P3, NPM1P4, RGS2, TATDN2P2, RP3-393P12.1, RPL12P8, CSNK2A2, RP11-381O7.3, RP1, NOL10, HSPA8P11, PLK4, AC105402.2, HNRNPA1P60,
MTCO3P13, ETFDH, EEF1A1P28, RP11-438L7.3, MAPK1IP1L, RP11-104G3.2, GAPDHP68, GAPDHP67, CREB5, RAB17, HSPA8P8, CGRRF1, RP11-460E7.8, RP11-539G18.1, HNRNPA1P61, RPL34P34, RP3-423B22.5, MYL12BP1, HNRNPA1P45, RP11-543B16.1, EXD1, RPL34P27, TTC19, HNRNPA3P3, RP11-727A23.1,
CATIP, RP11-548K23.11, RP11-603J24.9, RP11-421N8.1, PER2, CTB-50L17.14, MTND1P10, GAPDHP1, HMGB1P10, ZNF90P1, ST8SIA6, ZC3H13, JPH1, CCN5, EEF1A1P13, EEF1A1P9, HNRNPA3P1, GLIPR1L2, HMGN2P46, TBC1D27P, PRH1, INHBB, HNRNPA1P35, EBF4, USHBP1,
EFCAB5, RP11-512F24.1, TCF4, HNRNPA1P10, RP11-267J23.4, RP1-159M24.1, CELP, RP3-522P13.2, AL353898.1, EEF1A1P6, HNRNPA1P14, RPS3AP5, RAB18, RPL7P6, HMGN2P17, HSPA8P14, FHDC1, AC007969.5, TTC16, PLEKHD1, RPS3AP12, TUBBP1, UPB1, AC006978.6, CTRC,
NPM1P46, CTD-2245F17.3, EXOSC2, PTGR2, CEACAM22P, RPL31P61, LA16C-431H6.6, QTGAL, SGTA, MPPED2, TEX9, EEF1A1P11, SPC24, RPL3P2, THOC3, KCNE1, CCDC28A, NKIRAS2, RPL7P1, LSM12, MAGI1, MYO5B, RPL13P12, IGHMBP2, RP11-286N22.8,
RASAL1, RPS3AP49, KIR3DX1, RP11-423H2.1, RPL3P7, UBA6, EEF1A1P4, GOLGA6L4, HOXB13, EEF1A1P22, MTNAP1, RPL7P9, TTLL8, ALG10B, ZNF829, RP11-484L7.2, HNRNPA3P11, RP5-1000K24.2, SEPHS2P1, MCUR1, FAM231D, RPL3P1, GNAI2P2, CSNK1A1, FRMPD3,
PARP15, KRT18P1, ING1, PCDHGB8P, ZNF225, RPS7P10, POLR2J4, TPCN2, SAR1A, ALOX12P2, RPL7P23, LILRA5, PGCKA1, KLRG1, TDRD12, RPS4Y1, RP4-635E18.9, CKS2, ARX, QPCTL, PAFAH1B2, ST7L, RPS19P1, SAMTOR, NOL12,
ZC3H4, CHST5, AFG2A, NOSTRIN, RPS18P12, TCERG1, EPHA1, RPL7P32, CBY1, EEF1A1P12, MTRNR2L7, SMG1P4, TSHZ1, C6orf132, DCLRE1C, TLK2, C2, EEF1A1P5, BRD8, C3orf70, RPL7L1, RP11-420K10.1, RP11-632C17__A.1, TNIP3, CHMP1B2P,
DAPK2, SLC3A1, CISD1, CLHC1, H3-5, POLD3, TMSB15A, CIBAR1P2, WEE1, MYOG, SCARB2, MTPAP, APOBEC3A, AASDHPPT, LTAP1, CTC-281F24.3, SMIM14, LSM14A, RPL21P66, NAA16, GOLGA6L7, GUSBP2, C6orf62, RP11-628J14.1, HP1BP3,
ASPM, HMGB1P24, SDCBP, LAMC3, GOLGA6L9, G2E3, CTC-575D19.1, GLULP3, CRYZL1, TUBB8P1, DDX5, STK33, HACE1, NPM1P34, PEBP1P1, IRAK4, RP4-614O4.11, CHD1, VAC14, ZNF670, RHNO1, OR5P3, RP11-371A22.1, IQGAP3, MMS22L,
SRSF3, TOP2A, DDX10, RP5-1033K19.2, TRMT112P6, RFC5, ARID2, MON1B, STARD8, WDR76, THUMPD1, GSTM3, CLCP2, ZNF814, AGO3, ZNF383, RP11-324H7.1, MYL12B, SNRPGP10, OR6M2P, ZNF286A, SLC43A3, GALNT8, HMGB1, LEAP2,
EFCAB3, NUP107, TMSB15B, SF3B1, UBE4A, SMC5, HEATR5A, CASP2, C5AR2, CCDC117, PRR4, PFDN4, RBL1, ZNF66, SRFBP1, FAM111A, NHLRC3, BAG4, CHP1, ENAH, MR1, GOLPH3L, RAD52, PHF11, MARCKS
